# GO0033523 histone h2b ubiquitination

Organism: Mus musculus
Source: miEAA, miRWalk GO mature

microRNAs (3):
mmu-miR-136-5p mmu-miR-15a-5p mmu-miR-9-5p
